Disease: Acute Cholecystitis
Species: Homo sapiens
Database: DisGeNET, all sources
UMLS: C0149520
Class: Disease or Syndrome

Score below 0.1, mostly text-mined (21):
CRP, PLA2G15, ACSS2, ACCS, ADM, ECE1, OPN1MW, IL6, LAMB2, MUC5AC, PTX3, S100A1, S100B, PMEL, STIL, THBD, PER2, HAMP, BTBD8, OPN1MW2, OPN1MW3
